Gene set: ESOPHAGEAL SQUAMOUS CELL CARCINOMA
Species: Homo sapiens
Database: Enrichr library GWAS Catalog 2025
Set type: genes mapped to variants associated with a trait
Resource: https://www.ebi.ac.uk/gwas

Genes (13):
CASP8, CHEK2, CDKN2A, PDE4D, STING1, FLACC1, CCDC117, XBP1, TP53, ATP1B2, RUNX1, PLCE1, CDKN2B
